Organism: Xenopus laevis
Source: Xenbase phenotype annotations

Genes whose perturbation gives this phenotype (2):
- dkk1.L (dickkopf WNT signaling pathway inhibitor 1 L homeolog): mRNA injection PMID:38968117
- dkk1.S (dickkopf WNT signaling pathway inhibitor 1 S homeolog): mRNA injection PMID:38968117

Phenotype: abnormal trunk somite
Abnormality of trunk somite.
Identifier: XPO:0100046
Synonyms: abnormality of trunk somite
